# Blood Protein Measurement

Organism: Homo sapiens
Source: DisGeNET, all sources
Class: Laboratory Procedure

Score 0.1 to 0.3 (1156):
AOC1 ABO ACP1 ACTN3 ACYP2 ADH4 ADH7 AGER AGT AHSG AK1 ALCAM ALDH3A1 AKR1B1 AMBP BIN1 AMY1A AMY2B ANG ANGPT1 APLP2 APOA1 APOB APOC1 APOC1P1
APOC2 APOC3 APOC4 APOE APOH FAS ARG1 ARRB2 ARSB ART3 ART4 ASGR1 ASGR2 ASIP ASL ASPH ATP1B2 ATP6V0B BCHE BCL2 CFB BPI BST1 C1QC C1R
C1S C2 C3 C4A C4B C4BPA C5 C7 C8B C8G C9 MYRF TMEM258 CA2 CA3 CA6 CAPN2 CAST CAT CBR3 CCNH CD8A CD33 SIGLEC6 CD36
ENTPD1 ENTPD5 CD48 CD59 CDH11 CDK2 CTSC CEACAMP10 CHGA CHI3L1 CHI3L2 CHIT1 CHRNE CKM CLPS ACKR2 CNP CNTFR COL7A1 COL11A2 COL15A1 CPB1 CPB2 CPN1 CPN2
CPS1 ATF6B CRYZ CS CSF1 CSF2RB CST1 CST3 CST5 CTRB1 CTSB CTSD CTSH CTSS CTSZ CYP8B1 CYP21A2 CYP21A1P CD55 DAG1 DGKQ DCN ACE AKR1C1 DEFB1
DOCK3 DXO DPT DSC2 DSG2 EBF1 EGF CELSR2 EPHA1 EPHB2 ESD ETFDH MECOM F2 F5 F7 F10 F11 F12 FABP1 FANCD2 FAH FCAR FCER2 FCGR2A
FCGR2B FCN2 GPC5 FGL1 FHIT FLT4 FN1 FOLH1 FOLR3 FPR3 FRZB FUT2 FUT3 FUT5 FUT6 ACKR1 GAA GAK GALNT2 GALT GC GCKR GDI2 GFRA1 GFRA2
B4GALT1 GHR GLO1 GNB1 GRK6 GPX7 GRN GSN GSTA1 GSTM1 GSTM2 GSTP1 GZMB HABP2 HBM HBZ HCK HDGF CFH HGF HGFAC HINT1 HLA-A HLA-B HLA-DPA1
HLA-DPB1 HLA-DQA1 HLA-DQA2 HLA-DQB1 HLA-DRB1 HLA-DRB2 HLA-DRB3 HLA-DRB5 HLA-DRB9 HPN HPR HPX HRG TNC IAPP ICAM1 IDUA IFI16 IFIT2 IFNAR1 IGF2R IGFBP3 IGFBP5 IGFBP7 IGHA1
IGHA2 IGHEP1 IGHG1 IGHG3 IGLL1 IL1R1 IL1RAP IL5RA IL6R IL6ST IL7R IL10RB IL11RA IL12RB2 IL15RA IL16 IDO1 CXCL10 EIF3E ISLR ITGA1 ITIH1 ITIH2 ITIH4 KDR
KIF5A KIR2DL2 KIR2DL3 KIR2DL4 KIR2DS4 KIR3DL1 KIR3DL2 KIR3DS1 KLKB1 KLRB1 KNG1 AFF3 LAG3 LAIR2 LAMA5 LAMC1 LAMC2 LBP LCT LEPR LGALS3 LGALS9 LIPA LMNB1 LNPEP
LPO LPP LSAMP LTF LY9 LYZ MANBA MBL2 MCM6 MFAP2 MGAT5 MICB CXCL9 MLN MMP1 MMP3 MMP9 MMP10 MMP12 MPO MRC1 MSH5 MSMB MST1 MTF1
MYH9 NASP NBL1 NCAM1 NCAM2 NDUFA2 NELL1 NEO1 NID1 NQO2 NOTCH4 CCN3 NTRK3 ROR1 NUCB2 OAS1 OVOL1 PAM PCDH9 SERPINA5 PCSK1 PDGFRA PDGFRB SERPINF1 PENK
PEX6 VIT PGM1 ABCB1 SERPINA1 SERPINA4 SERPINE2 PIGR PLA2G2A PLAU PLAUR PLG PLTP PLXNA1 PNLIPRP1 PNLIPRP2 POLD2 POLR2C PON1 PPT1 PRCP PRELP PREP MAPK13 PROC
PRSS2 MASP1 KLK7 KLK6 KLK10 PRTN3 PSG4 PSG5 PSG9 PSMB1 PTBP1 PTGFRN PTN QSOX1 PTPRJ NECTIN2 PYGL PZP RAD52 RALGDS RBP4 REN RET RHAG RHCE
RNASE4 RNPEP RPL37A RPN1 RPS9 RPS11 RXRB S100A9 SAA1 SAA4 ATXN2 CLEC11A SRL CCL5 CCL8 CCL14 CCL15 CCL16 CCL17 CCL18 CCL22 CCL23 CCL25 CXCL6 CX3CL1
SECTM1 SELE SELL SELP SFRP1 SFRP4 SFTPB SHBG SHMT1 ST6GAL1 ST3GAL1 ST3GAL4 PMEL SKIC2 SLA SLC1A7 SLC19A1 SLCO1A2 SLC22A3 SMPD1 SIGLEC1 SNCA SOD3 SPAG4 SPINT1
SRP54 NEK4 STK4 VAMP1 SYN2 TAPBP CNTN2 TBCE TCN1 TCN2 CRIPTO TEK TF TFR2 TG TGFB1 TGFBI THBS2 TIE1 TIMP2 ICAM5 TLR4 TNF TNFAIP1 TNFRSF1B
TNXB TP53 TPSAB1 CRISP2 HSP90B1 TRAF3 TTPA TYRO3 UBE2D3 USP4 UROS VAV1 VEGFC VTN VWF WARS1 YWHAB PXDN IL1R2 SLC39A7 NELFE LHX3 ADAM12 TAF15 MIA
SYN3 COLQ SPARCL1 TPST2 LIPF CST7 APOL1 BLZF1 PRKRA UNC5C B4GALT2 ADAM19 TNFSF13 TNFSF12 ADAM23 ADAM15 RAB11A SIGLEC5 MATN4 TNFRSF11A TNFRSF10B CREG1 IL18R1 NRP2 NRP1
GGH CCN5 CCN4 PROZ WHR1 SGPL1 ZPR1 MCM3AP CPNE3 CPNE1 AP1G2 CACNA1H BSN KYNU P4HA2 TM4SF5 FCGR2C NMI SLC16A5 PDCD5 PCSK7 IL33R OSMR SLC24A1 LARGE1
CRLF1 CACNA2D2 TSPOAP1 GTF3C5 B4GALT6 NHERF2 NRXN3 PPT2 HS6ST1 NTN1 NCR1 MED23 GSTO1 RASAL2 IL27RA STX8 MINPP1 H6PD BCAR1 RBM39 PRDX6 VPS9D1 ISG15 PPP6R2 SEMA3E
LAPTM4A DHX38 SPOCK2 SETDB1 FCHSD2 NCAPD2 GFPT2 DOP1B SH2B3 MED16 SH2D3C PTPRU PLXNC1 CALCOCO2 RIDA DENND4A TRAIP SIRPB1 IRAG1 ST3GAL6 CPQ RAPGEF3 SPON2 SPON1 OLFM1
PPIE GPNMB CLEC10A SEMA4D AGPAT1 NPC2 GNLY MTHFS PRPF8 POSTN NFAT5 SLC17A3 NCKAP1 HPSE RUVBL2 LILRB1 SLC26A1 CFHR4 LYVE1 MAN1A2 EDAR SMPDL3A AP3M2 PDIA5 SPINK5
TLK2 KLK11 LILRA1 WWP2 ESM1 ADAMTS13 ADAMTS5 CDC42EP1 FSTL1 NISCH KLK8 HPS5 NXPH4 MAN1B1 MGAT4B B4GALT7 CD300A NID2 COPZ1 R3HDM2 SLITRK3 ENPP4 PTGR1 EXOSC7 SWAP70
ZC3H13 SARM1 NFASC FAM168A RPRD2 SCFD1 ICOSLG NCAPD3 DNAJC13 MAN2B2 USP24 ECPAS ATP13A2 ZFPM2 TPSD1 ABCB10 ABCA6 ABCA5 SEC11A PES1 TNFRSF13B POFUT1 R3HDM1 MAPK8IP2 LILRA4
VSIG2 CBLC LY96 PLXNB2 TOP3BP1 IL17RA FLRT2 KIAA1549L FBXO7 CHRDL2 SNED1 ACOT11 GLCE POLDIP2 SERBP1 RIBC2 B3GAT3 HIBCH CNNM3 RGS17 PCOLCE2 OR4D1 HAVCR1 FETUB SIGLEC7
DKK2 NAAA SIGLEC9 ARFIP1 HPGDS TMEM97 IGHV3-73 IGHV1-69 IGLV10-54 IGLV1-47 NOB1 SCG3 CD274 OLA1 DPP7 TRHDE PILRB OBP2A KLK14 KLK12 RRM2B DELEC1 CHST11 SPOCK3 CDON
SHANK1 GLRX2 WDPCP RMDN1 IER3IP1 ASB3 SDF4 JPT1 SERPINA10 HSD17B11 HSD17B14 NAGPA HSPA14 CPA4 ACP6 GP6 DUSP13B CLEC1B C1RL ANKMY1 ERGIC2 CDC40 IP6K2 PCYOX1 EVL
ANKFY1 RAB6B PPIL1 ERAP1 TMEM8B ADA2 NUDT9 CLIC5 RAB4B PELO CNTN5 A4GALT SETD4 FAM3B TREM1 DNAJC10 FBXW5 RHOF UGT1A10 UGT1A8 UGT1A7 UGT1A6 UGT1A5 UGT1A9 UGT1A4
UGT1A1 UGT1A3 TMEM106B CROT MANSC1 EPDR1 IL17RD GRAMD1C QPCTL GIN1 ASPN SACK1E GON4L QRICH1 DPP8 MKS1 LIME1 BPNT2 TXNL4B TMEM132A USP47 TAPBPL CCDC186 DMAC2 RALGPS2
CRTAC1 FAIM PBRM1 LRRC36 CCDC91 CHDH TMCO6 SIRPG CSGALNACT2 CHST12 TNFRSF19 IL17RB NAGK YJU2 FIRRM DHX32 PCID2 CACNA2D3 KDM3A EMC3 THSD1 APOM LIN37 CRTAM CPXM1
KYAT3 ERO1B ASAH2 C1GALT1 SEMA3G CA10 RGMA RSRP1 PGLYRP4 CD177 MAN1C1 RCN3 NMRAL1 GALNT16 SLC12A5 CNOT6 ARHGAP31 RPTOR SORCS2 WDR35 SEMA6A LRRC4C CPNE5 PPP4R4 IGDCC4
MARK4 RAB40C SLAMF7 WFDC1 SRPRB LY6G6D PGAP6 ENPP5 EVA1C NTN4 PROK2 SMAP1 BCAN RNF123 CDH23 SMOC1 VSIR ERAP2 RHBDF1 TPSB2 MFSD1 SPATA20 WNK1 CRELD1 COLEC11
OTUB2 TMEM109 LBHD1 RNF26 MBOAT7 GNPTAB LILRA6 LRRC2 MANEA ZC2HC1C IGFLR1 LMAN1L CLMP TREML2 UBA5 ATP8B4 SVEP1 CCDC33 BBOF1 TTI2 SCUBE1 PDGFD PDCD1LG2 MPIG6B ITIH5
COL18A1 TMPRSS5 GJA9 COLEC12 CFHR5 LMAN2L TXNDC5 FCRL4 PMFBP1 CDCA3 CHST9 JAM3 CRISPLD2 ITCH SPATA9 REG4 HORMAD1 PCBD2 ACAD11 ELMOD3 EIF1AD PRXL2A ACSS1 GNPTG ZGPAT
IL38 ADGRE3 CNDP1 POFUT3 ZNF577 HAVCR2 RSPO3 PLXDC2 SLC35B4 DOCK7 GALP HPS4 ABCC10 SIGLEC12 KIR3DX1 EMILIN3 EXOC3L2 CTU1 DCAF15 CCDC126 ESAM NUP210L COL23A1 PCED1B BOC
NLRP12 LIN52 NEK9 TMEM132C C1orf105 DNER BPIFB1 ZFAND4 FBXO44 PGLYRP2 FCRL1 FCRL3 KIR3DL3 NUS1 LEAP2 PARD3B SFXN2 JAML LRIG3 TMEM132D IKBIP LRR1 ZG16B PRSS30P CANT1
CD300LB WFIKKN2 CYB5D2 WDR81 TBC1D16 ALDH16A1 LRRC25 GABPB2 PODN MTERF4 FAM3D CD200R1 DCBLD2 LRRC15 CD109 RAET1E UNC5D MACROD2 SIRPA SAMD8 FGFBP3 POGLUT3 PLEKHA7 TMEM120B C12orf60
B3GLCT SERPINA12 TEPSIN CD300LF VMA12 AQP4-AS1 CAPN12 PROSER3 CREB3L4 GCSAML IL23R BPIFB4 C3orf22 CNTN4 TRMT44 RUNDC3B VPS37D ZNF483 CLEC12A TMPRSS6 FAM171B CHST13 STKLD1 QSOX2 CLEC4C
DHX36 S100Z CYP2F2P MPZL3 PIANP FAM227B ZNF627 CEP112 OAF REEP3 JMJD1C UCMA SLC39A12 ADGRF5 ADCY10P1 OARD1 ZBTB12 NYAP1 AKR7L IL27 HCG27 ZBTB38 TTC41P CACNA1G-AS1 NPNT
SERPINA11 KANK3 HEATR9 NEGR1 NCR3 LY6G6F SGMS1 MDGA1 POC1B CD163L1 B4GALNT3 ANKRD52 GXYLT1 LINC00523 FAM177A1 NPW KRT18P55 VSTM1 SUMF1 DOK7 SCARA5 RFESD RAB37 FAM151A FFAR4
ST8SIA6 ENPP7 CLPSL1 MALRD1 CD300E FCRL6 KCNT2 CCL15-CCL14 NUP43 LILRA5 B3GNT8 PEAR1 VWC2 CA13 SERPINA13P CDHR4 GFRAL SERPINA2 NUDT19 LINC00547 ST20 PRSS57 C1orf141 LINC01624 CENPP
IGLON5 SPINK6 TNFSF12-TNFSF13 NOMO3 C10orf55 CNTFR-AS1 MXRA7 CTRB2 CDNF EMC3-AS1 SLC25A51P4 STRCP1 RPL31P11 PRRT1B LIPN SNCA-AS1 CLRN2 LRRC37A5P SKOR2 LINC02499 PPBPP1 METTL24 ENTPD1-AS1 UQCC6 PSAPL1
UQCC3 SIGLEC14 ST8SIA6-AS1 HPN-AS1 VPS9D1-AS1 IRAG1-AS1 LINC01502 CADM3-AS1 ZNF705G KIR2DS2 MANSC4 WTAPP1 WASHC2EP FCF1P1 SNHG18 KRABD1 CBR3-AS1 MICA ECI2-DT NAGPA-AS1 CPB2-AS1 BLOC1S5-TXNDC5 SAA2-SAA4 ST20-MTHFS TMEM256-PLSCR3
MIA-RAB4B RAB4B-EGLN2 NPHP3-ACAD11 MSH5-SAPCD1 MICOS10-NBL1 PPT2-EGFL8 APOC4-APOC2 C1QTNF3-AMACR RAET1E-AS1 CEP295NL GDNF-AS1 ANKRD26P4 MMP24OS STAG3L5P-PVRIG2P-PILRB CHROMR ROR1-AS1 DSCAS LINC01482 LINC02692 SIRPG-AS1 TSBP1-AS1 C2-AS1 ZFPM2-AS1 ELF3-AS1 APOA1-AS
MECOM-AS1 LINC02571 UBE2D3-AS1 MARCOL KCNK15-AS1 CYP2C23P

UMLS: C2985280
